# resistance to sodium chloride and methyl methanesulfonate

Organism: Schizosaccharomyces pombe
Source: PomBase single-locus phenotype annotations

An increased chemical resistance phenotype observed in the vegetative growth phase of the life cycle in which cells grow in the presence of higher concentrations of sodium chloride and methyl methanesulfonate than normal.

Genes whose perturbation gives this phenotype (11):
- gpd1 (glycerol-3-phosphate dehydrogenase Gpd1): gpd1delta (deletion, cell viability assay) PMID:34984977
- int6 (translation initiation factor): int6delta (deletion, cell viability assay) PMID:34984977
- mde6 (muskelin): mde6delta (deletion, cell growth assay) PMID:34984977
- ncRNA.1343 (ncRNA): ncRNA-1343delta (deletion, cell viability assay) PMID:34984977
- reb1 (RNA polymerase I transcription termination factor/ RNA polymerase II transcription factor Reb1): reb1delta (deletion, cell viability assay) PMID:34984977
- SPOM_SPAC227.17C (uncharacterized protein): rea1delta (deletion, cell viability assay) PMID:34984977
- SPOM_SPAC3G6.05 (Mpv17/PMP22 family protein 1): mpv17delta (deletion, cell growth assay) PMID:34984977
- SPOM_SPAC694.02 (DDL60-like DEAD/DEAH box helicase): SPAC694.02delta (deletion, cell growth assay) PMID:34984977
- SPOM_SPBC18E5.10 (Fe-sulfur cluster assembly protein): SPBC18E5.10delta (deletion, cell viability assay) PMID:34984977
- SPOM_SPNCRNA.189 (ncRNA): SPNCRNA.189delta (deletion, cell growth assay) PMID:34984977
- SPOM_SPNCRNA.989 (ncRNA): SPNCRNA.989delta (deletion, cell growth assay) PMID:34984977

Identifier: FYPO:0009044
Synonyms: resistance to sodium chloride and methyl methanesulfonate during vegetative growth; resistance to sodium chloride and methyl methanesulfonate in combination; resistant to sodium chloride and methyl methanesulfonate
Parent terms: is a increased resistance to chemical during vegetative growth
